Organism: Staphylococcus aureus USA300
Source: iModulonDB, dataset staph_precise
Method: independent component analysis of an RNA expression compendium

Member genes:
- pflA (USA300HOU_RS01155): pyruvate formate-lyase-activating enzyme [Post-translational modification, protein turnover, and chaperones]
- moaD (USA300HOU_RS12295): molybdopterin synthase sulfur carrier subunit [Coenzyme transport and metabolism]
- narK (USA300HOU_RS12915): MFS transporter [Inorganic ion transport and metabolism]
- nreC (USA300HOU_RS12930): DNA-binding response regulator [Signal transduction mechanisms]
- nreB (USA300HOU_RS12935): sensor histidine kinase [Signal transduction mechanisms]
- nreA (USA300HOU_RS12940): GAF domain-containing protein [Function unknown]
- narI (USA300HOU_RS12945): nitrate reductase subunit gamma [Energy production and conversion]
- narJ (USA300HOU_RS12950): nitrate reductase molybdenum cofactor assembly chaperone [Energy production and conversion]
- narH (USA300HOU_RS12955): nitrate reductase subunit beta [Energy production and conversion]
- narG (USA300HOU_RS12960): nitrate reductase subunit alpha [Energy production and conversion]
- nasF (USA300HOU_RS12965): uroporphyrinogen-III C-methyltransferase [Coenzyme transport and metabolism]
- nirD (USA300HOU_RS12970): nitrite reductase NAD(P)H small subunit [Energy production and conversion]
- nirB (USA300HOU_RS12975): nitrite reductase large subunit [Energy production and conversion]
- cbiX (USA300HOU_RS12980): cobalamin biosynthesis protein CbiX [Coenzyme transport and metabolism]
- USA300HOU_RS13060: hypothetical protein

iModulon: component 11 iModulon
Function: Redox Balance
Category: Energy Metabolism
Overlap with the known regulon: precision 87%, recall 39%
